Organism: Drosophila melanogaster
Source: Alliance of Genome Resources disease annotations
Evidence codes: IEA electronic annotation

Associated genes (1):
- Mvl (Malvolio): implicated via orthology, IEA based on SLC11A2 (Hsa), Slc11a2 (Rno)

Further genes annotated to more specific terms (12):
- Alas (Aminolevulinate synthase)
- Irp-1A (Iron regulatory protein 1A)
- scb (scab)
- Appl (beta amyloid protein precursor-like)
- Irp-1B (Iron regulatory protein 1B)
- Tsf2 (Transferrin 2)
- Tip60 (Tat interactive protein 60kDa)
- Gpxl (Glutathione peroxidase-like)
- glob1 (globin 1)
- Ae2 (Anion exchanger 2)
- ATP7 (ATP7)
- ItgaPS4 (Integrin alphaPS4 subunit)

Disease: hypochromic anemia
An anemia that is characterized by a decrease in the ratio of the weight of hemoglobin to the volume of the erythrocyte. As a result, the red cells have an area of central pallor which is increased in size. The leading cause is iron deficiency.
Identifier: DOID:11759
Synonyms: chloroses; chlorosis; hypochromic anemias
Parent terms: is a anemia
Child terms with annotated genes: hypochromic microcytic anemia (13)
